harmalol
Homo sapiens, DSigDB

Evidence: ChEMBL activity

Targets (4):
- BLM (BLM RecQ like helicase): Potency 39810.7 nM
- BRCA1 (BRCA1 DNA repair associated): Potency 31622.8 nM
- HSD17B10 (hydroxysteroid 17-beta dehydrogenase 10): Potency 31622.8 nM
- MAPT (microtubule associated protein tau): Potency 17782.8 nM
